SH3BP5 (Homo sapiens): relations recorded in MSigDB transcription factor motif sets

SH3BP5 has its expression controlled by FOXO1; FOXO4; GFI1; HNF1A; LEF1; MEIS1; SP1.